# germarium

Organism: Drosophila melanogaster
Source: FlyBase phenotype annotations (phenotypic class, or the anatomical structure affected)

Anterior region of the ovariole, that is connected to posterior egg chambers.

Genes whose perturbation gives this phenotype (96):
- Acf (ATP-dependent chromatin assembly factor large subunit): Acf<1> PMID:26851213
- ais (aramis): ais<f06152> PMID:35413237
- ALiX (ALG-2 interacting protein X): ALiX<f03094> PMID:31607533
- Arp1 (Actin-related protein 1): Arp1<c04425> (germline clone) PMID:29035202
- asp (abnormal spindle): asp<DD4> (P-stage) PMID:15242765; asp<unspecified> (P-stage) PMID:15242765; asp<unspecified> PMID:15242765; 1 more
- Atat (alpha-tubulin acetylase): Atat<KO> PMID:36342916
- Atg1 (Autophagy-related 1): Atg1<Δ3D> (somatic clone) PMID:19066465
- Atg7 (Autophagy-related 7): Atg7<d4> (somatic clone) PMID:19066465
- aurB (aurora B): aurB<35.33> (germline clone) PMID:23948252; aurB<2A43> (germline clone) PMID:23948252
- bab1 (bric a brac 1): bab1<P> PMID:7601303
- baf (barrier to autointegration factor): baf<gfpA13T> PMID:36842139
- bam (bag of marbles): bam<hs.PO> PMID:16256740; bam<hs.PO> (heat sensitive) PMID:26504174; bam<Δ86> PMID:19556547; 6 more
- bgcn (benign gonial cell neoplasm): bgcn<20093> PMID:18371420; bgcn<1> PMID:10433830; bgcn<20915> PMID:18371420
- c(3)G (crossover suppressor on 3 of Gowen): c(3)G<68> PMID:15545646
- chb (chromosome bows): chb<6> PMID:12538517
- cher (cheerio): cher<EP3715> PMID:12885568
- chic (chickadee): chic<37> PMID:7600952
- CSN5 (COP9 signalosome subunit 5): CSN5<L4032> PMID:12737805
- ct (cut): ct<C145> (somatic clone) PMID:9342058
- Cul2 (Cullin 2): Cul2<EY09124> PMID:21869472; Cul2<EY09124> PMID:26206612
- Cul5 (Cullin 5): Cul5<EY21463> PMID:20140218
- cutlet (cutlet): cutlet<unspecified> PMID:11161570
- CycB (Cyclin B): CycB<2> PMID:29198563
- da (daughterless): da<lyh> PMID:12070099; da<hs.PSP> (heat sensitive) PMID:12070099
- dpp (decapentaplegic): dpp<hr56> (progressive) PMID:18371381; dpp<hr4> (progressive) PMID:18371381; dpp<hr56> PMID:9695953; 2 more
- eff (effete): eff<8> PMID:19906849
- f36 (f36): f36<1>
- fs(1)124: fs(1)124<124> PMID:11156616
- fs(1)137a (female sterile (1) 137a): fs(1)137a<137a> PMID:11156616
- fs(1)5Da (fs(1)5Da): fs(1)5Da<A285.2F1> PMID:2517254
- fs(1)Yb (female sterile (1) Yb): fs(1)Yb<72> PMID:11156616; fs(1)Yb<1> PMID:10101118; fs(1)Yb<M104-3> PMID:7635286; 3 more
- fs(3)HO5A (female sterile (3) HO5A): fs(3)HO5A<1>
- fu (fused): fu<41> PMID:21145463
- gbb (glass bottom boat): gbb<D4> (progressive) PMID:18371381
- Gprk2 (G protein-coupled receptor kinase 2): Gprk2<06936> PMID:9217001
- hh (hedgehog): hh<hs.PI> PMID:9598333; hh<ts2> PMID:12163413; hh<ts2> PMID:9598333
- hid (head involution defective): hid<05014> (oogenesis, oogenesis) PMID:31391501
- hts (hu li tai shao): hts<1> PMID:17327273; hts<1> PMID:10976056
- IntS8 (Integrator 8): IntS8<SH1314> (germline clone) PMID:36641752
- IntS9 (Integrator 9): IntS9<ex3> (germline clone) PMID:36641752
- l(2)gl (lethal (2) giant larvae): l(2)gl<ts3> PMID:8681808
- l(3)mbt (lethal (3) malignant brain tumor): l(3)mbt<unspecified> (heat sensitive) PMID:2125556
- Lar (Leukocyte-antigen-related-like): Lar<bola2> PMID:11688569
- Lis-1 (Lissencephaly-1): Lis-1<D> (germline clone) PMID:21041636; Lis-1<G10.14> (germline clone) PMID:21041636
- lky (leaky): lky<KO> PMID:36342916
- lok (loki): lok<p6> (oogenesis, oogenesis) PMID:31391501
- loqs (loquacious): loqs<f00791> PMID:15985611; loqs<f00791> PMID:15918770
- Mad (Mothers against dpp): Mad<12> PMID:10742112
- Med (Medea): Med<26> PMID:10742112
- mei-W68 (meiotic W68): mei-W68<2-0949> PMID:27288507
- mir-282 (mir-282 stem loop): mir-282<RSX> PMID:23852386
- mirr (mirror): mirr<e48> PMID:10742112; mirr<6D1> PMID:10742112
- nanos (nanos): nanos<53> PMID:10101171; nanos<18> PMID:10101171; nanos<18> (anterior) PMID:9521895
- ND-ACP (NADH dehydrogenase (ubiquinone) acyl carrier protein): ND-ACP<j4A6> PMID:10394906
- Nhe2 (Na[+]/H[+] hydrogen exchanger 2): Nhe2<null> PMID:27821494
- Nup44A (Nucleoporin at 44A): Nup44A<Δ15> PMID:21521741
- omd (oocyte maintenance defects): omd<EP929> (germline clone) PMID:36641752; omd<L211> (germline clone) PMID:36641752; omd<L26> (germline clone) PMID:36641752
- Ote (Otefin): Ote<B279> PMID:23806619; Ote<EMS> PMID:23806619
- otu (ovarian tumor): otu<17> PMID:31329582; otu<11> PMID:11879639; otu<11> PMID:9118812
- p53 (p53): p53<E4> (oogenesis, oogenesis) PMID:31391501; p53<5A-1-4> (oogenesis, oogenesis) PMID:31391501
- Pdcd4 (Programmed cell death 4): Pdcd4<G93> PMID:22252300; Pdcd4<1> PMID:22252300
- pelo (pelota): pelo<1> PMID:7588080
- pgc (polar granule component): pgc<Δ> PMID:29198563; pgc<Δ> (somatic clone) PMID:29198563
- ph-p (polyhomeotic proximal): ph-p<lac> PMID:14993188
- pigs (pickled eggs): pigs<1> PMID:20150280
- piwi (P-element induced wimpy testis): piwi<2> PMID:11463375; piwi<06843> PMID:9851978; piwi<2> PMID:9851978; 3 more
- polo (polo): polo<GFP> PMID:16971474
- pths (porthos): pths<KG05120> PMID:35413237
- pum (pumilio): pum<01688> PMID:10471709
- Rap1 (Rap1 GTPase): Rap1<rvB1> PMID:9927420
- Rbp9 (RNA-binding protein 9): Rbp9<P2690> PMID:10082516; Rbp9<P2775> PMID:10082516; Rbp9<Δ1> PMID:10082516
- rpr (reaper): rpr<87> (oogenesis, oogenesis) PMID:31391501
- RpS3 (Ribosomal protein S3): RpS3<prv9> PMID:9539436
- sax (saxophone): sax<P> PMID:9695953
- shg (shotgun): shg<R69> (progressive) PMID:18371381; shg<10469> (progressive) PMID:18371381
- shrb (shrub): shrb<O3> PMID:35413237
- Six4 (Six4): Six4<108> (somatic clone) PMID:27836963
- SMC5 (Structural maintenance of chromosomes 5): SMC5<P7E8> (temperature conditional) PMID:27288507
- SMC6 (Structural maintenance of chromosomes 6): SMC6<Δ35> (temperature conditional) PMID:27288507
- snf (sans fille): snf<148> PMID:31329582; snf<148> PMID:22645327; snf<148> PMID:11156616
- spoon (spoonbill): spoon<mdi-1> PMID:27053724
- Stat92E (Signal-transducer and activator of transcription protein at 92E): Stat92E<j6C8> (cell non-autonomous, somatic clone) PMID:16198292
- stet (stem cell tumor): stet<1A3> PMID:20664066; stet<1A3> (germline clone) PMID:20664066
- stl (stall): stl<4> PMID:9927465; stl<3> PMID:9927465
- stwl (stonewall): stwl<262708> (adult stage) PMID:11940096; stwl<262708> (P-stage) PMID:11940096; stwl<02024> (adult stage) PMID:11940096
- Su(dx) (Suppressor of deltex): Su(dx)<JD> PMID:38785929
- Su(var)2-1 (Suppressor of variegation 2-1): Su(var)2-1<ova-1> PMID:30648969
- Su(var)3-3 (Suppressor of variegation 3-3): Su(var)3-3<ΔN> (somatic clone) PMID:24625679
- Sxl (Sex lethal): Sxl<f2> PMID:25521289; Sxl<f18> PMID:25521289
- TER94 (Transitional endoplasmic reticulum 94): TER94<03775> (germline clone) PMID:10656772; TER94<k15502> (germline clone) PMID:10656772
- tj (traffic jam): tj<PL3> (adult stage) PMID:28542174; tj<z4735> (adult stage, somatic clone) PMID:28542174
- tkv (thickveins): tkv<S238A.ca.bam> PMID:21145463
- toc (toucan): toc<PR3> PMID:9362455
- tws (twins): tws<v158>
- Wnt4 (Wnt oncogene analog 4): Wnt4<unspecified> PMID:11970894
- zpg (zero population growth): zpg<unspecified> PMID:14660550

Further genes annotated to more specific terms (117):
- scu (scully)
- baz (bazooka)
- Sfmbt (Scm-related gene containing four mbt domains)
- CG10096 (uncharacterized protein)
- vnc (variable nurse cells)
- RanBPM (Ran-binding protein M)
- BubR1 (Bub1-related kinase)
- Btk (Bruton tyrosine kinase)
- dsh (dishevelled)
- mio (missing oocyte)
- Su(H) (Suppressor of Hairless)
- sno (strawberry notch)
- pnut (peanut)
- pyd (polychaetoid)
- clu (clueless)
- Dcr-1 (Dicer-1)
- fng (fringe)
- sgg (shaggy)
- ptc (patched)
- dom (domino)
- CycE (Cyclin E)
- tsu (tsunagi)
- slmb (supernumerary limbs)
- Dcp-1 (Death caspase-1)
- AGO1 (Argonaute-1)
- mir-278 (mir-278 stem loop)
- spn-D (spindle D)
- ranshi (ranshi)
- arm (armadillo)
- shn (schnurri)
- Caf1-55 (Chromatin assembly factor 1, p55 subunit)
- bru1 (bruno 1)
- spn-B (spindle B)
- fzy (fizzy)
- Iswi (Imitation SWI)
- Pvf1 (PDGF- and VEGF-related factor 1)
- trol (terribly reduced optic lobes)
- Zfrp8 (Zinc finger protein RP-8)
- c(2)M (crossover suppressor on 2 of Manheim)
- CycA (Cyclin A)
- mod(mdg4) (modifier of mdg4)
- pie (pineapple eye)
- Rab11 (Rab11)
- Exd2 (Exonuclease 3'-5' domain-containing 2)
- boi (brother of ihog)
- hdm (hold'em)
- l(2)gd1 (lethal (2) giant discs 1)
- en (engrailed)
- CG44249 (uncharacterized protein)
- tai (taiman)
- Rtel1 (Regulator of telomere elongation helicase 1)
- Parg (Poly(ADP-ribose) glycohydrolase)
- Sce (Sex combs extra)
- Nup98-96 (Nucleoporin 98-96kD)
- mus312 (mutagen-sensitive 312)
- Src64B (Src oncogene at 64B)
- sov (small ovary)
- wg (wingless)
- bab2 (bric a brac 2)
- l(1)16Ff (lethal (1) 16Ff)
- par-1 (par-1)
- spn-A (spindle A)
- AdipoR (Adiponectin receptor)
- CG14545 (uncharacterized protein)
- ord (orientation disruptor)
- twin (twin)
- mei-41 (meiotic 41)
- tsr (twinstar)
- usp (ultraspiracle)
- smo (smoothened)
- dap (dacapo)
- Khc (Kinesin heavy chain)
- mtrm (matrimony)
- Ppcs (Phosphopantothenoylcysteine synthetase)
- mt:CoI (mitochondrial Cytochrome c oxidase subunit I)
- brat (brain tumor)
- ball (ballchen)
- InR (Insulin-like receptor)
- ci (cubitus interruptus)
- egg (eggless)
- Tie (Tie-like receptor tyrosine kinase)
- N (Notch)
- Nedd8 (Nedd8 ubiquitin like modifier)
- Axn (Axin)
- scny (scrawny)
- vret (vreteno)
- BicD (Bicaudal D)
- Dad (Daughters against dpp)
- put (punt)
- mir-ban (bantam)
- E2f1 (E2F transcription factor 1)
- okr (okra)
- udd (under-developed)
- Bruce (BIR repeat containing ubiquitin-conjugating enzyme)
- kel (kelch)
- lin-28 (lin-28)
- neur (neuralized)
- ovo (ovo)
- enok (enoki mushroom)
- mam (mastermind)
- CSN4 (COP9 signalosome subunit 4)
- lili (lilipod)
- CG17202 (uncharacterized protein)
- wcd (wicked)
- Lmx1a (LIM homeobox transcription factor 1 alpha)
- eIF4A (eukaryotic translation initiation factor 4A)
- Diap1 (Death-associated inhibitor of apoptosis 1)
- Myt1 (Myt1)
- ACC (Acetyl-CoA carboxylase)
- RpS2 (Ribosomal protein S2)
- Delta (delta)
- dally (division abnormally delayed)
- dind (diamond)
- asl (asterless)
- mei-9 (meiotic 9)
- vas (vasa)
- Pcyt1 (Phosphocholine cytidylyltransferase 1)

Identifier: FBbt:00004866
Parent terms: is a multi-tissue structure; is a female-specific anatomical entity; part of ovariole
Child terms with annotated genes: germarium region 1 (94); germarium region 2 (13); germarium region 3 (14); cystoblast (12); terminal filament (12); follicle stem cell (24); escort cell (5); female fusome (20); female germline 16-cell cyst (10)
